Organism: Homo sapiens
Source: miEAA, miRPathDB GO Cellular component mature

microRNAs (27):
- hsa-let-7c-3p
- hsa-miR-1-3p
- hsa-miR-124-3p
- hsa-miR-135a-5p
- hsa-miR-145-5p
- hsa-miR-155-5p
- hsa-miR-1914-3p
- hsa-miR-193b-3p
- hsa-miR-200b-3p
- hsa-miR-200c-3p
- hsa-miR-205-5p
- hsa-miR-21-5p
- hsa-miR-214-3p
- hsa-miR-218-5p
- hsa-miR-221-3p
- hsa-miR-30a-5p
- hsa-miR-30c-5p
- hsa-miR-31-5p
- hsa-miR-34a-5p
- hsa-miR-4787-5p
- hsa-miR-5194
- hsa-miR-615-3p
- hsa-miR-663a
- hsa-miR-6875-5p
- hsa-miR-8084
- hsa-miR-888-5p
- hsa-miR-9-5p

microRNA set: cell leading edge
